ZNF410
Homo sapiens, miEAA, miRTarBase mature

microRNAs (26):
hsa-miR-124-3p, hsa-miR-129-5p, hsa-miR-1297, hsa-miR-1301-3p, hsa-miR-26a-5p, hsa-miR-26b-5p, hsa-miR-3175, hsa-miR-32-3p, hsa-miR-3680-3p, hsa-miR-4465, hsa-miR-450b-5p, hsa-miR-4640-5p, hsa-miR-4690-3p, hsa-miR-4726-5p, hsa-miR-5007-5p, hsa-miR-5047, hsa-miR-507, hsa-miR-510-5p, hsa-miR-512-5p, hsa-miR-550b-3p, hsa-miR-557, hsa-miR-5685, hsa-miR-5693, hsa-miR-6508-3p, hsa-miR-6516-5p,
hsa-miR-7156-3p
